Breast_Troester06_7genes_sham_ME16C
Homo sapiens, GeneSigDB

7 positive significant genes in sham-treated ME16C cells removed AGI_HUM1_OLIGO from probe id column  splitted right column into Description and GeneBank/RefSeq Id

Tissue: Breast
Study organism: Human
Platform: Agilent_Human1A
Source paper: PMID 17150101, TableS1d1

Genes (4):
- ADSS1 (adenylosuccinate synthase 1)
- CLU (clusterin)
- E2F3 (E2F transcription factor 3)
- ZSCAN30 (zinc finger and SCAN domain containing 30)
